Relations of Homo sapiens TUBA4B in curated interaction databases, through Pathway Commons

TUBA4B interacts with AP2M1 (BioGRID) [PMID 19380743]; BMI1 (IntAct) [PMID 34316702]; BRD7 (BioGRID) [PMID 30940648]; BSG (BioGRID) [PMID 28117675]; BTF3 (BioGRID) [PMID 33644029]; CBL (BioGRID) [PMID 19380743]; CHMP4C (BioGRID) [PMID 31586073]; CIT (BioGRID) [PMID 31586073]; CRK (BioGRID) [PMID 19380743]; CUL3 (IntAct/BioGRID) [PMID 21145461]; CUL4A (IntAct/BioGRID) [PMID 21145461]; CUL4B (BioGRID) [PMID 28225217]; CUL5 (IntAct/BioGRID) [PMID 21145461]; GBA1 (BioGRID) [PMID 34644545]; GRB2 (BioGRID) [PMID 19380743]; HSPA5 (BioGRID) [PMID 22863883]; HSPA8 (BioGRID) [PMID 22863883]; IKBKG (IntAct) [PMID 14743216]; IQCB1 (IntAct) [PMID 21565611]; KATNAL1 (IntAct) [PMID 26929214]; LARP7 (BioGRID) [PMID 29845934]; MCM2 (BioGRID) [PMID 25963833]; NGB (BioGRID) [PMID 31405213]; PHB1 (BioGRID) [PMID 27025967]; PLEKHA4 (BioGRID) [PMID 31091453].
TUBA4B interacts with PPP4R1L (BioGRID) [PMID 33961781]; PRKN (BioGRID) [PMID 35256949]; QKI (BioGRID) [PMID 33961781]; SHC1 (BioGRID) [PMID 19380743]; SLC38A1 (IntAct) [PMID 25561175]; SPDL1 (BioGRID) [PMID 30258100]; TFCP2 (BioGRID) [PMID 31501420]; TUBA1C (BioGRID) [PMID 22863883]; TUBA4A (BioGRID) [PMID 22863883]; TUBB (BioGRID) [PMID 22863883]; TUBB4B (BioGRID) [PMID 22863883]; WWOX (BioGRID) [PMID 30619736]; YAP1 (BioGRID) [PMID 31501420].